Organism: Homo sapiens
Source: Enrichr library Jensen DISEASES
Set type: genes associated with a disease
Resource: http://diseases.jensenlab.org/

Genes (9):
ATAD3A ATAD3B ATAD3C EYA1 NXF1 SERINC5 SIX1 SIX5 SIX6

Gene set: Branchiootic syndrome
